microRNA set: rRNA transport (GO:0051029)
Species: Mus musculus
Database: miEAA, GO Annotations indirect mature

microRNAs (1):
mmu-miR-124-3p
